Organism: Homo sapiens
Source: LncTarD

Positively regulated targets (1):
- RUNX2 (RUNX family transcription factor 2): Osteogenesis imperfecta, ceRNA(miR-30a-5p), cell differentiation(-); PMID 31696458

Regulator (lncRNA or gene): XIXT
